Organism: Homo sapiens
Source: MSigDB 2026.2.Hs, GO biological process

Members (20):
- ABI3 (ABI family member 3)
- ABL1 (ABL proto-oncogene 1, non-receptor tyrosine kinase)
- ARHGEF9 (Cdc42 guanine nucleotide exchange factor 9)
- CASKIN1 (CASK interacting protein 1)
- CBLN1 (cerebellin 1 precursor)
- CRIPT (CXXC repeat containing interactor of PDZ3 domain)
- GAP43 (growth associated protein 43)
- GRID2 (glutamate ionotropic receptor delta type subunit 2)
- IL1RAP (interleukin 1 receptor accessory protein)
- IQSEC2 (IQ motif and Sec7 domain ArfGEF 2)
- LATS1 (large tumor suppressor kinase 1)
- LRFN1 (leucine rich repeat and fibronectin type III domain containing 1)
- LRFN4 (leucine rich repeat and fibronectin type III domain containing 4)
- LRRC4B (leucine rich repeat containing 4B)
- LRRTM2 (leucine rich repeat transmembrane neuronal 2)
- PRICKLE1 (prickle planar cell polarity protein 1)
- PRICKLE2 (prickle planar cell polarity protein 2)
- PTK2B (protein tyrosine kinase 2 beta)
- PTPRS (protein tyrosine phosphatase receptor type S)
- SPTBN2 (spectrin beta, non-erythrocytic 2)

Gene list: GOBP_REGULATION_OF_POSTSYNAPTIC_SPECIALIZATION_ASSEMBLY
regulation of postsynaptic specialization assembly
Exact source: GO:0099150
